Organism: Homo sapiens
Source: ChEA3 tissue library, upper GI
Content: genes co-expressed with the factor in samples of this tissue

Co-expressed genes (300):
RECQL4, MCM5, LY6K, KCNJ4, FKBP4, COCH, PNP, CSNK2A1, EIF5, AC010646.3, TUBA1B, GPR146, ZNF831, ALG1L9P, TUBA1C, PRDX1P1, MRPS31P4, EEF1D, PROSER2, DMBX1, SORD, TUBA4A, MED27, ULBP2, DUX4L50,
SORD2P, MAFA, MAZ, CKS1BP3, MYLK2, CYP26A1, UBAC1, TUBBP5, CENPN, E2F4, AL589743.1, RBAK-RBAKDN, RP11-83J16.3, ANXA8, RP11-496I2.5, DYRK3, HCG4P7, PHB1P9, PYGL, HNRNPA1P35, NSFL1C, HCAR3, CLSPN, RP11-529H20.3, PSMB7,
AHCY, SH3BP1, WDR77, RAC2, UBE2J2, FAM110A, NME2P1, SUV39H1, ST13P3, NDUFV2P1, RP11-511H9.3, ST6GALNAC6, BRMS1L, CSAG3, ZBTB45P2, HNRNPUP1, RP4-669L17.8, RP11-740N7.4, FAM86C1P, RAB1B, RP11-752G15.4, PARP1, BMS1, ZFP90, UGT1A6,
RP1-199J3.5, RP11-730G20.2, RP4-581O6.1, UTP4, CSAG1, RP5-890O15.3, ADORA1, RP11-447H19.1, CDC123, GS1-21A4.2, EIF6, RHOBTB2, MTND2P8, RP11-27I1.4, NME2, POLDIP2, IFNWP19, GTF2IP14, PRIM2, NT5C1B, ZFP41, RP11-79P5.3, TOMM40, AC093616.4, ACTG1P1,
MRPS2, RP11-104G3.2, CDIPTOSP, FOXC2, LA16C-60H5.7, AC093106.4, PREB, CYP27B1, RAB38, CARD11, NOP14, NBEAP3, L3MBTL2, RNF166, FAM86FP, LRRC37BP1, NME1-NME2, RCC1, RNF26, RBM38, RRP12, SAA2, FDPS, CTC-459F4.6, AC093724.2,
RP11-435F17.3, AC093698.1, FAM91A3P, ARL6IP4, PRDX1, KCNG1, ADIRF, RIOX1, CPSF1P1, FAM91A1, GAPDHS, MYBL2, HCAR2, NLRP3P1, GJB5, MTHFD1P1, TRPV2, CDK2, ADAM20, NOL12, RP11-697N18.3, GNPNAT1, TUBB8B, APOBEC3B, DUXAP8,
RP1-37E16.12, ST13P4, TFRC, TP53TG3D, CTC-471F3.5, CDCA5, ZNF718, PCBP2, ANK1, RP11-723O4.3, KRT3, HNRNPA1P7, SPDYE2B, VXN, TMEM87A, XX-FW81066F1.2, ULK4P2, TUBA3D, SNF8, AC068279.3, SPTLC1P1, API5, RNF2P1, PCED1B, SAA1,
NOLC1, YBX1, IGHE, ZNF267, AC012501.3, CDRT15P1, RP11-346M5.1, RP11-686G8.1, BAHD1, ALG1L2, PSMF1, KCNJ10, AC092573.2, RP11-262H14.11, SLC22A4, SCD, CD101, CICP16, AC243587.1, HMGN2P5, AK1, NUSAP1, RP11-64D22.5, SAPCD2, RRM2,
CTD-2583A14.9, KRT8P46, HOXA1, OVCA2, RPL13P, NBPF7P, ZBTB45P1, HACD1, RP11-141C7.2, MRPL35P3, CHMP4A, NDUFV2, EIF4BP2, RP11-10K17.3, HNRNPA1P8, RP11-73B2.6, MAL2, AC090958.5, RP11-302F12.1, SMPDL3B, AC010547.9, CDH3, DEFB109A, BMS1P3, RP11-274B21.2,
RP11-495P10.10, RP11-146B14.1, RP11-211N8.3, ANKRD18EP, CYP4F23P, TINCR, FBXL19, NRN1L, BMS1P7, CTD-2313N18.7, SPAG5, CTD-2287O16.1, GS1-259H13.13, GPN1, HMGN2P19, RP11-618P13.1, KCNK4, RP11-343C2.9, ZBTB32, PYY2, IL9RP3, CTB-75G16.1, ACTG1P10, HNRNPCP7, SPDYE5,
AC027682.1, RP11-55J15.2, TRIM17, ASS1P1, CYP19A1, HNRNPA1P25, HPD, IRF6, TSSK2, RP11-192N10.2, CDRT15, AC092651.1, SAA2-SAA4, KCTD11, XXBAC-BPG181B23.6, TUBA3E, RP11-404P21.9, CCT6A, HMGN2P36, ZNF705EP, TPX2, ACTG1P3, KRT18P7, MANEAL, TSSK1B,
C3orf80, SELENON, NINJ2, CTD-2083E4.5, RBM15, CATSPERZ, RP11-392E22.5, FAM90A12, NUS1P2, RP11-274B21.13, AP000304.12, AL450992.6, RRM1, RAB40AL, GFER, PCNA, RPL23AP1, IFITM4P, HDGF, XXBAC-BPG32J3.20, KRT8P47, AC018804.6, ILF2, SAA4, AL021546.6

Transcription factor: PA2G4 (proliferation-associated 2G4)
